# racemase and epimerase activity

Organism: Caenorhabditis elegans
Source: Gene Ontology annotations
Aspect: molecular function
Evidence codes: IBA biological aspect of ancestor

Catalysis of a reaction that alters the configuration of one or more chiral centers in a molecule.

Genes annotated directly (1):
- rml-3 (dTDP-4-dehydrorhamnose 3,5-epimerase): enables, IBA

Further genes annotated to more specific terms (11):
- C01B4.6 (Aldose 1-epimerase)
- C24A3.4 (Alpha-methylacyl-CoA racemase)
- F08F8.7 (Ribulose-phosphate 3-epimerase)
- gale-1 (UDP-glucose 4-epimerase)
- hse-5 (D-glucuronyl C5-epimerase)
- mce-1 (Methylmalonyl-CoA epimerase, mitochondrial)
- serr-1 (Serine racemase)
- Y18D10A.3 (NAD(P)H-hydrate epimerase)
- Y19D10A.16 (Aldose 1-epimerase)
- Y51H7C.9 (Serine racemase)
- ZK892.4 (CaiB/baiF CoA-transferase family protein ZK892.4)

Identifier: GO:0016854
Parent terms: is a isomerase activity
Child terms with annotated genes: methylmalonyl-CoA epimerase activity (1); alpha-methylacyl-CoA racemase activity (2); racemase and epimerase activity, acting on amino acids and derivatives (2); racemase and epimerase activity, acting on carbohydrates and derivatives (6); NAD(P)HX epimerase activity (1)
